Organism: Caenorhabditis elegans
Source: WormEnrichr library GO Biological Process GeneRIF Predicted zscore
Set type: genes predicted for the term from their co-expression with genes already linked to it

Genes (197):
tres-1, panl-3, baz-2, R04E5.8, ebax-1, dip-2, C33A11.2, tam-1, dlg-1, otub-4, nlr-1, rig-4, swsn-1, bed-1, hmp-2, rbr-2, noca-1, kal-1, unc-26, magi-1, grk-1, sax-3, snx-27, sop-2, T07F8.4,
ldb-1, spc-1, ced-4, inx-3, lin-66, cyk-4, pig-1, ddr-2, zen-4, lsy-2, unc-71, zag-1, hrpa-1, ric-8, mcm-7, mep-1, F28H6.4, ZK484.3, mig-14, arrd-4, pqe-1, C05E11.3, ceh-58, icp-1, tsp-21,
ten-1, F53B3.5, dcap-2, mig-38, miz-1, hst-6, hbl-1, chdp-1, rme-6, peli-1, C16E9.2, unc-84, swan-1, daf-19, cic-1, F46H5.4, C52B9.8, inx-7, epc-1, F38B7.3, citk-2, hmp-1, ced-9, tol-1, htz-1,
dpy-27, mtm-3, cdc-14, F47G4.4, attf-2, C05D9.7, W05H9.2, mab-20, fox-1, pqn-65, Y105C5A.1, F20C5.6, ceh-20, pbrm-1, sor-1, K11G12.6, cls-3, sdn-1, let-526, elks-1, bet-2, plk-1, brf-1, gei-4, spat-3,
lag-1, swsn-2.2, gid-1, xpo-1, gogo-1, sup-17, lron-11, cdl-1, hmg-1.2, spr-5, T23F11.4, C17H11.2, cdh-4, csk-1, mdt-27, ani-1, set-16, asd-1, K09F5.6, ptp-3, skr-21, nrd-1, klp-20, C32D5.10, vab-1,
bath-9, taf-3, rabr-1, alg-2, F35A5.8, dpff-1, W03G11.4, F31A3.5, csb-1, swsn-7, efn-4, C04A11.2, rin-1, mel-11, chd-3, madf-2, grld-1, cam-1, eya-1, EEED8.15, coh-1, mrck-1, hcp-6, flcn-1, ergo-1,
C49F5.6, chd-7, pkn-1, F33E2.5, nhr-20, R09F10.3, cya-1, igcm-3, W05H9.4, ing-3, alr-1, F12F6.1, bra-1, scpl-3, pqn-41, wnk-1, cbp-1, wts-1, znf-236, citk-1, lsd-1, ceh-6, syd-2, sur-2, daf-1,
top-2, nhr-71, apr-1, tba-1, sdc-1, unc-40, K10C3.4, egl-27, ags-3, picc-1, cnt-2, cdc-25.2, lsy-12, nono-1, ain-2, zfp-1, jmjd-2, toca-1, bath-43, mec-8, crb-1, T09B4.5

Gene set: negative regulation of protein phosphorylation (GO:0001933)
